Organism: Rattus norvegicus
Source: Gene Ontology annotations
Aspect: molecular function
Evidence codes: ISO sequence orthology; ISS sequence or structural similarity

Genes annotated directly (1):
- Nr0b1 (nuclear receptor subfamily 0, group B, member 1): enables, ISS; ISO

GO term: DNA hairpin binding
Binding to a DNA region containing a hairpin. A hairpin structure forms when a DNA strand folds back on itself and intrachain base pairing occurs between inverted repeat sequences.
Identifier: GO:0032448
Parent terms: is a DNA secondary structure binding
